melanin-concentrating hormone receptor activity
Danio rerio, Gene Ontology annotations

Combining with the cyclic peptide hormone melanin-concentrating hormone to initiate a change in cell activity.

Identifier: GO:0030273
Synonyms: MCH receptor
Parent terms: is a G protein-coupled receptor activity; is a protein-hormone receptor activity
Aspect: molecular function
Evidence codes: IEA electronic annotation

Genes annotated directly (2):
- mchr1a (melanin-concentrating hormone receptor 1a): enables, IEA
- mchr1b (melanin-concentrating hormone receptor 1b): enables, IEA
